Set: axon development (GO:0061564)
Species: Drosophila melanogaster
Database: FlyEnrichr library GO Biological Process GeneRIF
Set type: genes linked to the term through PubMed papers that mention both

Genes (14):
Abl alphaTub84B fra Gfrl mav N PlexB Prosap Ret sdk Sema2b shg spen Yif1
